Phenotype: Acute hepatitis
Species: Homo sapiens
Database: Human Phenotype Ontology gene annotations
Description: Acute hepatic injury resulting from inflammation typically accompanied by increased serum alanine transaminase activity. Etiologies include viral hepatitis, drugs, toxins, and autoimmune disorders.
Identifier: HP:0200119
Synonyms: Acute liver inflammation
Parent terms: is a Hepatitis

Genes with this phenotype in their diseases (2):
- ATP7B (ATPase copper transporting beta): Wilson disease (ORPHA:905, very frequent)
- SLC25A15 (solute carrier family 25 member 15): ornithine translocase deficiency (OMIM:238970)
